GO term: branching morphogenesis of a nerve
Species: Rattus norvegicus
Database: Gene Ontology annotations
Description: The process in which the anatomical structures of branches in a nerve are generated and organized. This term refers to an anatomical structure (nerve) not a cell (neuron).
Identifier: GO:0048755
Parent terms: is a morphogenesis of a branching structure; part of nervous system development
Aspect: biological process
Evidence codes: ISO sequence orthology; ISS sequence or structural similarity

Genes annotated directly (1):
- Epha7 (Eph receptor A7): acts upstream of or within, ISO | involved in, ISS

Genes annotated directly: acts upstream of or within, ISO (5):
- Drd2 (dopamine receptor D2)
- Dlx2 (distal-less homeobox 2)
- Rere (arginine-glutamic acid dipeptide repeats)
- Fgfr2 (fibroblast growth factor receptor 2)
- Fgf13 (fibroblast growth factor 13)
